# stringent response iModulon

Organism: Bacillus subtilis 168
Source: iModulonDB, dataset modulome
Method: independent component analysis of an RNA expression compendium
Expression variance explained: 2.59%

Member genes:
- rplJ (BSU_01040): ribosomal protein L10 (BL5) [Translation, ribosomal structure and biogenesis]
- rplL (BSU_01050): ribosomal protein L12 (BL9) [Translation, ribosomal structure and biogenesis]
- ybxB (BSU_01060): unknown [Translation, ribosomal structure and biogenesis]
- rplC (BSU_01160): ribosomal protein L3 (BL3) [Translation, ribosomal structure and biogenesis]
- rplD (BSU_01170): ribosomal protein L4 [Translation, ribosomal structure and biogenesis]
- rplW (BSU_01180): ribosomal protein L23 [Translation, ribosomal structure and biogenesis]
- rplB (BSU_01190): ribosomal protein L2 (BL2) [Translation, ribosomal structure and biogenesis]
- rpsS (BSU_01200): ribosomal protein S19 (BS19) [Translation, ribosomal structure and biogenesis]
- rplV (BSU_01210): ribosomal protein L22 (BL17) [Translation, ribosomal structure and biogenesis]
- rpsC (BSU_01220): ribosomal protein S3 (BS3) [Translation, ribosomal structure and biogenesis]
- rplP (BSU_01230): ribosomal protein L16 [Translation, ribosomal structure and biogenesis]
- rpmC (BSU_01240): ribosomal protein L29 [Translation, ribosomal structure and biogenesis]
- rpsQ (BSU_01250): ribosomal protein S17 (BS16) [Translation, ribosomal structure and biogenesis]
- rplN (BSU_01260): ribosomal protein L14 [Translation, ribosomal structure and biogenesis]
- rplX (BSU_01270): ribosomal protein L24 (BL23) (histone-like protein HPB12) [Translation, ribosomal structure and biogenesis]
- rplE (BSU_01280): ribosomal protein L5 (BL6) [Translation, ribosomal structure and biogenesis]
- rpsN (BSU_01290): ribosomal protein S14 [Translation, ribosomal structure and biogenesis]
- rpsH (BSU_01300): ribosomal protein S8 (BS8) [Translation, ribosomal structure and biogenesis]
- rplF (BSU_01310): ribosomal protein L6 (BL8) [Translation, ribosomal structure and biogenesis]
- rplR (BSU_01320): ribosomal protein L18 [Translation, ribosomal structure and biogenesis]
- rpsE (BSU_01330): ribosomal protein S5 [Translation, ribosomal structure and biogenesis]
- rpmD (BSU_01340): ribosomal protein L30 (BL27) [Translation, ribosomal structure and biogenesis]
- rplO (BSU_01350): ribosomal protein L15 [Translation, ribosomal structure and biogenesis]
- secY (BSU_01360): preprotein translocase subunit [Intracellular trafficking and secretion]
- adk (BSU_01370): adenylate kinase [Nucleotide transport and metabolism]
- map (BSU_01380): methionine aminopeptidase [Amino acid transport and metabolism]
- ybzG (BSU_01389): unknown
- infA (BSU_01390): initiation factor IF-1 [Translation, ribosomal structure and biogenesis]
- rpmJ (BSU_01400): ribosomal protein L36 (ribosomal protein B) [Translation, ribosomal structure and biogenesis]
- rpsM (BSU_01410): ribosomal protein S13 [Translation, ribosomal structure and biogenesis]
- rpsK (BSU_01420): ribosomal protein S11 (BS11) [Translation, ribosomal structure and biogenesis]
- rpoA (BSU_01430): RNA polymerase alpha subunit [Transcription]
- rplQ (BSU_01440): ribosomal protein L17 (BL15) [Translation, ribosomal structure and biogenesis]
- ybxA (BSU_01450): [SW|ECF transporter] (ATP-binding protein) [Inorganic ion transport and metabolism]
- ybaE (BSU_01460): [SW|ECF transporter] (ATP-binding protein) [Inorganic ion transport and metabolism]

Regulator: stringent response
Category: Cellular Processes
Overlap with the known regulon: precision 91%, recall 22%
